TLR9
Homo sapiens, Harmonizome dataset Pathway Commons Protein-Protein Interactions

toll-like receptor 9. The protein encoded by this gene is a member of the Toll-like receptor (TLR) family which plays a fundamental role in pathogen recognition and activation of innate immunity. TLRs are highly conserved from Drosophila to humans and share structural and functional similarities. They recognize pathogen-associated molecular patterns (PAMPs) that are expressed on infectious agents, and mediate the production of cytokines necessary for the development of effective immunity. The various TLRs exhibit different patterns of expression. This gene is preferentially expressed in immune cell rich tissues, such as spleen, lymph node, bone marrow and peripheral blood leukocytes. Studies in mice and human indicate that this receptor mediates cellular response to unmethylated CpG dinucleotides in bacterial DNA to mount an innate immune response. [provided by RefSeq, Jul 2008] (NCBI Entrez Gene Database, 54106)

Link: http://www.ncbi.nlm.nih.gov/gene/54106
Set type: interacting protein
Association: protein-protein associations from low-throughput or high-throughput protein-protein interaction data
Measurement: association by data aggregation

Genes (38):
AKT2 BTK CLGN CTSB CTSK CTSS EEA1 HRAS HSPA8 IRAK1 IRAK2 IRAK4 IRF7 LGMN MAPK8IP3 MAX MYD88 NCK1 PALD1 PDPK1 PRKCZ RBSN RNF216 SIGIRR SRC
STK11IP STUB1 SYK TBK1 TLR1 TOLLIP TRAF3 TRAF6 TRIM69 UBE2N UBE2V1 UGGT1 UNC93B1
